Structure: glioblast
Species: Danio rerio
Database: Alliance of Genome Resources curated wild-type expression
Identifier: ZFA:0009010
Synonyms: glioblasts
Parent terms: is a anatomical entity; is a cell
Child terms with annotated genes: glioblast (sensu Vertebrata) (4)
Aspect: zebrafish anatomy

Genes expressed here (4):
- sox10 (SRY-box transcription factor 10): (Larval:Protruding-mouth, RNA in situ) PMID:18160645; (Larval:Days 14-20, RNA in situ) PMID:18508863
- vim (vimentin): (Larval:Day 5, immunohistochemistry) PMID:9860133
- slc1a3a (solute carrier family 1 member 3a): (Segmentation:14-19 somites, RNA in situ) PMID:30358936; (Segmentation:14-19 somites, RNA in situ) PMID:26714454; 2 more
- olig2 (oligodendrocyte lineage transcription factor 2): (Larval:Protruding-mouth, RNA in situ) PMID:18160645

Further genes annotated to more specific terms (1):
- fbxw7 (F-box and WD repeat domain containing 7)
